Organism: Xenopus laevis
Source: Alliance of Genome Resources disease annotations
Evidence codes: IEA electronic annotation

Associated genes (2):
- col3a1.L: implicated via orthology, IEA based on COL3A1 (Hsa)
- col3a1.S: implicated via orthology, IEA based on COL3A1 (Hsa)

Disease: vascular type Ehlers-Danlos syndrome
An Ehlers-Danlos syndrome that has material basis in heterozygous mutation in the COL3A1 gene on chromosome 2q32 and that is characterized by the association of unexpected organ fragility (arterial/bowel/gravid uterine rupture) with inconstant physical features as thin, translucent skin, easy bruising and acrogeric traits.
Identifier: DOID:14756
Synonyms: AUTOSOMAL DOMINANT EHLERS-DANLOS SYNDROME, VASCULAR TYPE; autosomal dominant type IV Ehlers-Danlos syndrome; EDSVASC; Ehlers Danlos Syndrome, arterial type; Ehlers Danlos syndrome, Ecchymotic type; Ehlers Danlos syndrome, Sack Barabas type
Parent terms: is a autosomal dominant disease; is a Ehlers-Danlos Syndrome Type 4
